Organism: Homo sapiens
Source: ChEA3 tissue library, skin
Content: genes co-expressed with the factor in samples of this tissue

Co-expressed genes (300):
JPH4, OTX2, ZIC2, IGLON5, GAL3ST3, ALPL, RBPMS2, FAM163B, GRIK5, TMEFF1, SYT6, PABPC1L2B, ZSCAN10, ECEL1P1, CCDC92B, SYNDIG1L, COL26A1, HES3, YBX2, TMEM82, CENPVL1, RP11-141O19.1, PLPPR3, SYT3, LY6L,
LINGO1, CLDN6, CENPVL3, PRKCG, RP11-392E22.3, PODXL, C19orf84, VRTN, CHST13, BHLHA9, PRR36, UCMA, ATP1A2, EPHA8, ZIC3, PDYN, HTR1A, JPH3, PHC1, GPC4, EIF4E1B, GALNT17, CNMD, RCOR2, GABRB3,
CYP2S1, PHC1P1, MSX2P1, LRFN2, IGFBP2, KIF1A, LHFPL4, ZIC5, NLGN4X, LRRK1, ZDHHC19, NKAIN1, HMX2, CACNG7, CYP26A1, HRH3, SLC7A3, LRRN1, FIGNL2, CACNA2D2, PALM3, CACNG5, GH2, DAZL, FIMP1,
RIMS4, ENTREP2, PTPN5, CHST4, C16orf96, CHST8, SMPDL3B, NMRK2, RP1-302G2.5, HCN4, LHX5, SLC16A1, PROKR1, SCN4A, ADD2, PHF21B, CAMKV, FGFR4, LPCAT1, B3GNT7, C13orf42, UNC5D, LARGE2, CUZD1, SNRPN,
KLHDC7A, SLC2A3, MMP25, RP11-216L13.16, IFNL4P1, UNC13A, ANKRD24, CNTNAP2, SFRP1, FAM131B, UTF1, EPHA1, ANOS1, B3GALT5, LL0XNC01-16G2.1, USP44, CBX2, AC243734.1, APELA, MCRIP2P1, ATP1A3, GET1P1, RP11-372E1.7, PKDCC, GLDC,
ARID3B, KCNG3, GPC2, MAGEL2, TCF7L1, ADCYAP1R1, SLC29A1, N4BP3, PDZD4, NLGN3, UGT3A2, KIRREL2, FRAS1, KIF5C, NNAT, TAFA4, ADGRL1, ZDHHC22, IGSF1, CELSR3, ADRA2B, POLR3G, TERF1, PROM1, LAPTM4B,
ROR1, SCAMP5, AMBP, TACR3, SINHCAF, ITLN2, ERBB2, ZFP42, CGN, DPYSL3, MFSD6L, ADCY5, PROKR2, TUNAR, PRSS50, GRID2, LIN28B, TMEM132B, SALL2, UGP2, SEPHS1, CA11, KCNK5, EMX1, WFIKKN1,
CCDC177, GABRA5, NIPSNAP1, VWDE, DGKK, CD200, CD24, AASS, KCNQ2, FGFBP3, RP11-554D14.2, HAPLN4, MMP15, KDR, NUP210, CRIPTO, CRYGEP, GLT1D1, LIN28A, RND2, CLDN3, PSIP1, KCNH2, SLC8A2, PDE9A,
NR6A1, KIF26A, HTR7, PRSS46P, IGSF21, RP11-284L19.1, HTR2C, LRRC3B, NRXN2, SCG3, KCTD8, MYCLP1, MFGE8, TCEAL5, CRIP3, LRRC37A12P, SALL4, FZD7, GPR20, SYT4, EFNA2, KLHL23, ENHO, GDF3, IGF2BP3,
RNF44, DPEP3, FZD5, MSH2, BEND4, GPR19, CRABP1, PRSS44P, GRAMD1A, CTD-2537I9.19, RP11-420K14.3, FAM171A2, ADAMTS19, FREM2, KLRG2, LARP7, RHOXF1P2, HPN, PIPOX, TBX22, BNIP3P9, TRIM71, KCNK12, PVALB, ADAMTS8,
TSPAN33, GRM4, SMO, RAB3C, HHLA1, GHRHR, OLFM1, FGFR1, PODXL2, FAM236A, NLN, SYT2, SSTR5, SEZ6L2, PRDM14, GPRC5B, OGDHL, DPPA4, TCF3, LRIG1, NPR1, BCL9, ANKRD34B, NFE2L3, WNK2,
PCDH1, CCKBR, TMEM278, RP11-554D14.3, JARID2, TCN2, RAB11FIP4, SULT4A1, CILP2, L1TD1, GDF1, MAPK8IP1, SNAI3, TNNI3, AKAP1, DISP3, ZBTB12, SNCB, UNC5A, PCDHB2, TMEM178B, LOC102724560, GPC3, RASL11B, SBK1

Transcription factor: FEZF1 (FEZ family zinc finger 1)
